Organism: Homo sapiens
Source: Gene Ontology annotations
Aspect: biological process
Evidence codes: IBA biological aspect of ancestor; IDA direct assay; IEA electronic annotation; IMP mutant phenotype; ISS sequence or structural similarity; TAS traceable author statement

Genes annotated directly (12):
- PDPN (podoplanin): involved in, IDA PMID:17222411; IMP PMID:17616532; IMP PMID:18541721; IDA PMID:20110424; 1 more
- JAK2 (Janus kinase 2): acts upstream of, IDA PMID:31145836
- IL6ST (interleukin 6 cytokine family signal transducer): acts upstream of, TAS PMID:31145836
- F11R (F11 receptor): involved in, IDA (occurs in platelet) PMID:15344881
- HTR2A (5-hydroxytryptamine receptor 2A): involved in, IEA
- IL6R (interleukin 6 receptor): acts upstream of, IDA PMID:31145836
- MFSD2B (MFSD2 lysolipid transporter B, sphingolipid): involved in, ISS
- EMILIN2 (elastin microfibril interfacer 2): involved in, IDA PMID:25658937; IBA
- CTSG (cathepsin G): involved in, IDA PMID:3390156
- MMRN1 (multimerin 1): involved in, IDA PMID:19175495; IBA; IEA
- IL6 (interleukin 6): acts upstream of, IDA PMID:31145836
- GP6 (glycoprotein VI platelet): acts upstream of, TAS PMID:31145836

Complexes and other annotated entities (4):
- Platelet glycoprotein Ia* complex: involved in, IDA PMID:19175495
- Multimerin-1 complex: involved in, IDA PMID:19175495
- EMILIN1 (elastin microfibril interfacer 1): involved in, IDA PMID:25658937
- 155 kDa platelet multimerin complex: involved in, IDA PMID:19175495

GO term: positive regulation of platelet aggregation
Any process that activates or increases the frequency, rate or extent of platelet aggregation. Platelet aggregation is the adhesion of one platelet to one or more other platelets via adhesion molecules.
Identifier: GO:1901731
Synonyms: positive regulation of blood platelet aggregation; up regulation of blood platelet aggregation; up regulation of platelet aggregation; up-regulation of blood platelet aggregation; up-regulation of platelet aggregation; upregulation of blood platelet aggregation
Parent terms: is a positive regulation of homotypic cell-cell adhesion; is a regulation of platelet aggregation
Regulates: positively regulates platelet aggregation
